Gene set: DAOY
Species: Homo sapiens
Database: Harmonizome dataset CCLE Cell Line Gene Expression Profiles
Description: The Daoy cell line was established in 1985 by P. F Jacobsen of the Royal Perth Hospital in Western Australia. The line was derived from biopsy material taken from a tumor in the posterior fossa of a 4 year old boy. (Experimental Factor Ontology, EFO_0005698)
Set type: cell line
Association: gene-cell line associations by differential expression of gene across cell lines
Measurement: gene expression by microarray

High expression (204):
EZHIP, RNF20, SLC25A21, KSR1, CBX3, KCNJ14, DNAJC2, PPIL4, KPNA2, PURB, PAK1IP1, CCL2, FUBP3, PHTF1, LOC727944, CCDC185, RINT1, FMR1NB, DPPA4, SLC30A7, SLC16A11, HSP90AA1, ZBED8L, TTK, ATP5PF,
SLC25A24, ZNF474, RARS1, CHMP5, ANLN, DNM1P46, LINC00226, ANGPTL8, SASS6, ARPP19, TSR1, SRFBP1, OR4D1, TNPO3, ATXN1, INSRR, GLMN, PDCL, HOXA2, LEO1, NUP153, CCT6A, UBQLN1, TOMM70, MYLK2,
CIMIP2B, DLGAP5, PRPF4, PAX9, TXNDC2, TNFRSF9, RPF1, TTF2, FILIP1L, WNT9B, RTCA, EPHB2, ZZZ3, RPL5, TAB2, PRDM12, IQCN, SPRR2C, TMOD3, KLF17, ZFP36L1, MAGEB1, NFE2L3, CHRNA2, GLIS1,
UBE3C, MAP3K4, CD101, MAGEA11, DIRAS3, COL1A1, CMA1, KY, PSMB1, CFAP100, LINC00305, HUS1B, STXBP3, HNRNPA2B1, LOC253573, ODF2, DNM3OS, HAO2, PPP1R12A, BASP1-AS1, AASS, SLC22A2, PTGFRN, IGF2BP3, LINC00482,
NCBP1, BEGAIN, KNCN, ORC5, NLRP5, PSMC4, ST6GAL2, ZIM2, PLAA, GNAI3, SYNJ2, PARP2, PDHA2, LOC401442, MFAP2, CA7, IAPP, KRT12, UBLCP1, ESX1, BANF2, DNAJB6, CHCHD3, LOC221122, SPC25,
PPP1CB, PCDHB17P, SSC5D, PSMD11, KCNJ15, ANKS1B, KCNE2, NAV1, HOXA4, LMX1B, UGT1A8, DSPP, RS1, CACNA1S, PCDHB12, SGCA, SSBP1, LOC285768, UBA2, TNNT3, RAP1A, LRRC17, IGLV4-3, DGKI, GAGE1,
CHRNA9, AGPS, PSMD12, CDC27, EXOC5, TEKT3, POU3F4, EFNB3, SPDL1, MAPK6, ZSCAN5A, PMCHL1, LOC100507630, SPIN1, DNTTIP2, WDR38, DPT, KTN1, DR1, CCDC18, WDR25, TMEM132D, PSMA3, HSCB, TMC1,
PATE1, EXOSC3, OR4N4, KRTAP19-3, SLC71A1, NUDCD3, LOC727924, GHRL, LANCL2, PREX2, C6orf118, CYP2W1, FOXP3, COX7B2, NDUFA5, VCP, TLR8, LOC645321, TSTD2, PTHLH, ZNHIT6, FN1, TSPEAR-AS2, TPM4, ZFP42,
ANGPTL2, NDN, FBXL21P, NXF5

Low expression (297):
PTPA, SHARPIN, ATXN7L3, KASH5, MRPL46, COX18, SLC25A28, AASDH, RPL22, MIEN1, TRPT1, FBXL15, ZFTRAF1, LARP1B, RAB33B, CBR4, LOC100630918, SPATA22, UCKL1, ANAPC16, ARHGEF9, SSR4, NR1H3, ETV2, TRPC4AP,
RRP7A, EXOC8, GLIPR1L1, DPM3, ZFYVE27, FKSG29, PCDHGB7, HYAL6P, MFSD8, IFNW1, ASB6, NDUFA3, VPS28, HSD17B1, ST18, DNASE1L1, GRSF1, HELQ, CISD2, PMEL, FAM3A, COX8A, TMEM219, MAPK3, DNAJC4,
MCF2L2, GRIP2, PABPC5, PRKCG, EMD, CAPN6, SLC9A8, CCDC141, SUN3, SH2B1, TMEM120B, BRS3, BCAS3, CLN3, RPTN, UQCC3, ADCK5, HECTD4, SPATA2, DGCR11, CAPSL, OCEL1, CIDEA, OR3A1, LOC100268168,
ART3, DPP10, FHIT, SLC27A1, ZNF831, ZNF764, CFAP68, FCSK, ZNF792, SEC11A, DACH1, MTCH2, NOA1, SMIM26, BIN3, DAOA-AS1, LOC100506325, MRPL36, ATP5MC1, COLEC10, KCNAB3, VPS37A, TMEM120A, DNAJC19, ARMH3,
PTPMT1, HMBOX1, EREG, TRAPPC2, NSMCE1, ZNF592, NIT1, PRR14, RNF169, SLC25A39, INTS12, CES4A, PCF11, RNF10, SLC33A2, PPFIA3, CCNI, THAP6, DDX28, RALBP1, BBC3, ARFRP1, ZNF12, TIMM17B, TENT4B,
TMEM186, ART4, COX20, GATB, AHCY, IGLV2-14, KLRA1P, IGHMBP2, MAP4K2, AP3M1, MCOLN1, NDUFC1, MEPE, TACSTD2, METTL26, PEX5, SNX5, GPATCH8, EOLA2, ZNF37BP, CDK10, NDUFAF3, FGF19, APRT, SNHG9,
ST6GALNAC1, NDUFB10, ZNF461, SCO2, DCP1A, MIR4453HG, APEH, SYNPR, SLC13A1, LAMTOR2, ENTPD6, N4BP3, SNAP29, TMUB2, CREBL2, L3MBTL3, DBP, HAGH, ENOPH1, NCKIPSD, TBCK, VPS25, PEBP1, UQCR10, P2RY13,
RGS6, GZF1, ARLN, TMEM134, ZBTB46, MRPL57, RTEL1, CHCHD1, DDIT3, LRBA, POU1F1, VAC14, RPS6KB2, HCFC1R1, GPR155, NECTIN3-AS1, STAU2, NDST2, CDKN2A-AS1, LGALS13, NDRG3, FTH1, GABRA6, GHDC, PLD2,
METTL15, DDX51, MAP3K11, TLCD3B, MRPS11, ARRDC1, ATG16L2, SEC24B-AS1, CBX3P2, ACSF3, CALHM4, FAAP100, HORMAD1, FBXL6, FMC1, H2AC4, COG4, NDUFA10, GSG1, CCDC51, XG, C1orf74, IDH1-AS1, LOC401052, DENND4C,
RAB9A, DHX40, NAV2-AS4, CNIH2, AADAC, OTOR, DUSP28, PELI3, ZNF7, ZNF852, IFNA8, TMEM151A, CCDC120, LOC100130503, IQUB, PHKA2, CNBD1, MLST8, FDXR, CLK1, TEX264, LIFR-AS1, PCIF1, TNNC2, ZNF688,
FLJ22184, DGAT1, FAM149B1, SCRN2, TXNDC11, ACBD4, LOC100505918, HPS6, PPP1R12B, ABHD8, TYMSOS, OR5E1P, ZNF572, FBH1, KAT2A, AKAP14, FOXO4, COX14, GNPTG, OR51I2, FBXL20, CUEDC2, ANTKMT, COX4I1, CTNNBIP1,
SCAMP5, LOC374443, PPM1D, SCAND1, FAM199X, STN1, SLTM, C8orf82, MPG, ATXN1L, PRKY, AKR1E2, NBR2, WNT10B, DRC3, ZNF597, TNK2, CARS2, ZNF526, C19orf73, ACACA, CP
